Organism: Homo sapiens
Source: Enrichr library Rummagene transcription factors
Set type: gene sets mined from supplementary tables of open-access papers
Resource: https://rummagene.com/

Genes (1403):
PSENEN, RPL29, OAZ1, ERMP1, DNASE1L3, PKP1, GPS2, AKR7A2, TMEM70, ARPC3, YWHAZ, EFCAB14, CYP26A1, NDUFS1, ATP6V0B, SQSTM1, B4GALT2, DHRS4L2, RACK1, HNRNPA2B1, TSKU, DSC2, SUCLG2, LGMN, PPP4C,
COX7A2L, PABPC4, MALL, COL17A1, PMVK, PCBP1, MSMO1, BCAP31, RNF220, ATP5PF, EZR, HSPA8, TRIM25, SLC25A3, FABP4, COL1A1, SRSF3, AHSA1, AK2, UBAP2L, EIF1, NDUFC2-KCTD14, CDKN1A, PCYOX1, CS,
CLTB, ERCC1, RPS25, S100A10, TOM1, RPL32, CHCHD7, UQCRHL, AK1, ATP6V0D1, PPP1R7, SIRT2, NONO, ACTN4, CD81, MOCS3, RTN4, TSPAN31, MINK1, TSPO, STAP2, EIF3D, TECR, HNRNPU, PPIA,
CST6, ETHE1, RPS18, THRAP3, ATP5F1EP2, ACAT1, CHMP4B, NAP1L1, EIF4B, USF2, TMED7, BTF3L4, NIBAN2, ARPC4, GRN, SAR1B, RPS3A, DRAP1, MGP, DBNL, RPN1, SLC31A1, NDUFA2, SULT1A2, EIF4A1,
PSMD8, IGBP1C, HADH, RPS17, RPS7, EIF1AX, STAT6, MPST, SRSF7, TARS2, EBP, PCCA, DGCR6L, OTUB1, CPT2, TAX1BP1, AKAP1, LGALS9B, SNN, DAPL1, HSP90B2P, HNRNPUL1, RPL21, KRTCAP2, SH3GL1,
NDUFA13, PAWR, AMFR, PDIA6, EIF4H, NDUFV2, GOT2, YWHAB, PSMB2, PSMD2, PSME3, ATP5MGL, ENY2, RRBP1, SCPEP1, DDX3X, LSM6, BANF1, THAP4, HMOX2, UBE2F, BNIP3, MDH2, RAC1, FBP1,
SULT1A4, STUB1, SAMM50, JUP, RPLP1, ACADVL, ATP5MC1, EMC6, ENDOU, SDHB, PSME1, CC2D1B, PPP1R14B, ANXA8L1, YWHAQ, MAT2A, UQCRH, ZNF562, MT-ATP8, POLR2F, ATP5MJ, CTNNB1, SET, RPL7, SDHA,
MRPL17, MGST2, DHRS4L1, SPTAN1, ATP6V1E1, GADD45A, S100A8, NDUFB4, LDHB, RPL12, PAFAH1B1, TRIM29, BHLHE40, TUBB4B, CSNK2B, CAPRIN1, UPP1, KRT78, PRELID3B, RPL17, NDE1, UBC, ATP5F1C, MDH1, DSG3,
ITM2B, WDR55, TUBB2B, ATP5MG, DNAJC8, CLIC1, MEA1, SPTSSB, NECTIN4, NSDHL, COX6B1, SF3B1, YBX3, MRPL11, RPL6, DHRS1, NDUFB9, YPEL3, RPL18, BDH1, LY6G6C, MTX1, RPL13A, PRELID1, ADAM15,
FIS1, CRISP3, KRT17, PFDN2, HSPA1A, F11R, EEF1A1P5, DYNLRB1, MYLIP, PDIA3, TRAM1, PTMA, UBE2N, DAZAP2, ADH5, HSP90AA4P, PFDN6, TWF1, CCDC47, CMBL, MATK, NOP53, TMA7B, IMPA2, BCKDHB,
SNRPGP15, RBP4, TXNDC17, RPL8, AHNAK, LAMP1, NDUFC2, HNRNPCL4, GSK3A, NUCLEOLIN, PTP4A2, PTBP1, SSR3, NDUFA12, PRDX3, RPS27L, MGST1, DCN, TXNDC5, CD99, ZNF575, MAL2, MRPL55, FKBP1C, U2AF1,
UBALD2, C1QBP, GLUL, NME1-NME2, HSPB1, MRPS26, KRT6A, RPS19, CA1, MPC2, ST13P5, NDUFB5, PHB1, ERBB3, SARNP, PAQR6, RPL28, VAT1, UQCR11, HNRNPA3, PDHB, CDC34, CAPZB, IGLL1, SNRPG,
B2M, RPS12, SMDT1, SDF4, PKM, PSMG1, PSMC4, EIF3I, RPL13, PSMA1, TRA2B, CNOT1, ROMO1, TUBB3, HNRNPK, JUNB, ATP5MC2, KRT16, SRSF2, ZNF266, PPP2CA, ENSA, SLC9A3, GSTM3, SAFB,
PTPRF, PAM16, ANXA1, PDAP1, KIF1C, SLC38A2, ENPP3, ESD, CHP1, NT5C, ANG, CAP1, TXN2, HIGD2B, PARK7, ELOVL1, ATP6AP2, MT-ND5, TMSB4X, NDUFB8, NHERF1, TOMM22, PDLIM1, ERH, CCT7,
PROM2, CSTB, RAB24, GNB2, PABPC1, SF3A3, SRSF5, EMC4, RHBDL2, PTMS, VMP1, KRT14, DDX5, TAX1BP3, CLDN1, SLC6A8, UBB, GDI2, HSD17B4, CCT2, HNRNPH1, PNP, NDUFV1, TOMM40, LMNA,
FBL, PTGES2, NPEPPS, RAB25, HNRNPA1L2, SAFB2, PRR13, TCF25, ACTB, DUSP14, RPL4, DSTN, RAD23B, NDUFS6, CDC42SE1, PALMD, SLC1A5, RAB1A, EEF1G, ABHD17C, POLR3GL, SLC26A3, NECTIN1, TMEM14C, HSD17B13,
NBR1, CLINT1, SFPQ, BLVRB, ILF2, PDCD5, BAG1, PSMB1, RPS21, CSNK1A1, ACP3, SDCBP2, DUOXA2, TMED2, IMMT, SF3B4, CLSTN1, TMBIM4, CYP51A1, SCAMP3, HNRNPA1, BCL2L13, SSR2, PCBP2, EIF5,
EIF2S3B, ATP5ME, RBM39, PSMA3, RGS5, UCHL3, FKBP4, RAB5A, UBE2D3, SRRT, CENPV, SMIM20, NME4, FABP5P3, RPL19, ESRP1, BZW2, DLST, HADHA, PKP3, UBA1, ZDHHC4, PYGL, SPINK5, YIF1A,
TGM1, RPS27A, BNIP3L, CD9, ZNF750, BCKDHA, SNRPD3, GAL3ST2, HMGA1, RPL11, POLR2J2, SAT1, EDF1, DNAJC7, CAPNS1, PDCD6IP, KRT6B, CYFIP1, ALDOA, SNRNP25, ST13, CGN, CWC25, ACADM, SULT1A1,
MAP2K1, CLTC, DNASE2, MIF, RAB11A, UQCRFS1, NDUFAB1, POLR1D, TUBG1, CNFN, TMPRSS11D, CD320, CCT8, FAM162A, ATP6V1G1, TPMT, SSRP1, BUD31, MLF2, PITX1, PDIA4, MT-ND3, GIPC1, ATP6V1B1, EPHA1,
GNAS, HNRNPAB, RPS26P11, LMO4, OCIAD2, TAF10, HDGF, LMAN2, ACSF2, DDX17, UQCRC1, SRSF1, SARAF, ACTG1, CYB5A, RAPGEFL1, SF3B2, SNX5, CFDP1, LAD1, KRT15, LAMP2, STIP1, COX5A, PLA2G4F,
RPS9, SPRR3, HNRNPC, H3-5, CTNNA1, SERTAD3, EIF4A2, FKBP1A, SERPINB4, TACSTD2, TAF15, PABPC3, KRCC1, TP63, MPZL2, NPC2, GPSM2, KRT12, RBP2, MMUT, NPTN, CTSA, TUFM, EIF3K, PLXNB2,
ECH1, FH, RPL36A, MRPL24, YBX1, RPL9, HS3ST6, METRNL, HAX1, EMC3, PAX9, RPS4X, RPL5, TMCO1, STOML2, ATP1A1, ANXA8, ETFA, WSB1, GSPT1, KRT75, RAB10, CYB5R3, HMGN1, RPL27A,
BZW1, CHMP2A, ERP44, HSBP1, EIF2A, TNFRSF1A, NCSTN, COX7A2P2, SHC1, OVOL1, RPS16, TXN, CINP, DBI, EBNA1BP2, ZFP36L1, RNASE4, RPL24, GSTA1, CUTA, SYNGR2, CD151, AHCY, CAPZA1, EIF2S3,
ACAA2, ENTPD5, EMC10, SSR1, LRP1, CD164, SREBF2, RPL26, ABCF1, COX7C, ARRDC4, SUMO1, NACA, RAB18, CALCOCO2, TMEM45B, CNBP, OXA1L, MYCBP, TTLL12, PAIP2, SRSF11, PRMT1, CTSB, IFITM3,
PRDX2, GSTA3, RPS11, SEC61G, MRPL9, POLR2J, COL3A1, ACO2, A2M, BLOC1S1, RPL7A, RPL26L1, GNG5, RUBCNL, GET3, ATOX1, ABHD14B, COPZ1, TOMM7, COPE, ATP5MK, NQO1, IGFBP5, PPP2R1A, MT-CO2,
TMED10, ARPC1A, CMPK1, PRDX1, ZFP36, PTGES3, HMG20B, NDUFB6, ATF4, NME2, ZYX, NDUFA1, SNRNP70, CHP2, NFE2L2, ATP5PB, S100A11, RBBP7, ATP5MF, HNRNPD, MIER1, PRPF38B, TAGLN2, UBXN1, ESRRA,
ATP5F1E, RPS6, DYNLT3, ATP5IF1, AQP3, AKR1C4, LGALS9C, PFDN1, UBE2I, MICALL1, ACTR3, RPS24, EPAS1, SDR16C5, SUCLG1, CA12, RAB2A, PGK1, FOSL2, S100A4, RARS1, TMEM147, ACADS, HSPA5, NAPA,
ANXA2P2, MYO1C, ANK3, ACTR2, SERPINB10, NDUFS8, NAA50, RPS15, CCT6A, PSMA7, EEF1B2, GSTK1, DNAJA3, UBE2Q1, FXYD3, CAT, RPLP2, GSTM1, WLS, VDAC1, LYPD3, HSPE1, U2AF2, CLCA2, WBP2,
MPC1, RPL27, EEF1D, LGALS4, DHRS11, FKBP2, PIGC, ALDH1A1, PSMB7, NDUFB3, MTCH2, KLF4, MRPS33, CYP2C18, KRT8, TPI1, SCP2, HDAC1, SLC29A1, SPAG7, SULT1A3, COX5B, ATP5MC3, SEC62, HMGCS2,
SDC1, NDUFS5, NDFIP1, ATP6V0C, NDUFA6, RAB13, H1-0, MT-ND4, SERPINB5, LUM, TMEM256, MYL6, H3-3A, NDRG1, NDUFS7, MAOA, MGST3, RALY, CBR4, IL1R2, SPINT2, DHRS4, TUBA1C, CST3, NDUFB10,
AKR1C1, S100A2, MNMIP1, HSPA9, PSMD4, PSMG4, FAM234A, EMC2, CLTA, MACROH2A1, RPL30, KARS1, PNRC2, GPI, COX4I1, JAK1, MYL12A, CD63, IARS2, ST13P4, CTSL, NGEF, PTGR1, PDZD11, AKR1C2,
GABARAP, PRPF8, TPM4, EPCAM, RAB14, PSMB4, CDK4, RABAC1, SHMT2, PSMB5, ATP5PO, PEBP1, ZRANB2, RPL38, EIF3H, HIGD2A, NDUFS2, TST, SLC25A39, NDUFB1, MMP2, THRA, ZNF326, PLIN2, COX7B,
EIF3CL, PHB2, RPLP0, HDLBP, RCAN1, SLC25A11, POMP, RPS13, VKORC1, HSP90AA1, ATP1B3, PNKD, RPL37A, EIF3C, GJB2, RPL14, KDELR1, TMEM40, MICOS13, SUOX, TMBIM1, HSPD1, AKR1C3, ERGIC3, IL20RB,
STAT3, VDAC2, IL36A, AKR1A1, RCC2, NME2P1, WDR83OS, IVL, PKIA, COPS9, TPT1, PPP1CB, SLC14A1, CERS2, LDHA, RPL37, WDR1, CCT3, SLURP1, TMEM14B, EMP1, MKNK2, YWHAE, CHMP1A, SERINC2,
TBCA, ORMDL2, TMPRSS11A, UGP2, KRT80, ERBB2, GSTP1, PGM1, CXCL14, SIRT6, SLC39A1, H2AJ, RPS15A, NASP, SFN, PIP, SORT1, MRPL51, DECR1, RSL1D1, BTF3, IGBP1, SLC25A5, LAMTOR2, MMADHC,
SACK1C, RAP1A, SERBP1, EHF, SRP14, CFL1, LIMK2, PRDX6, NUTF2, LUC7L3, PLD3, CSNK1G2, OGDH, LAMTOR1, FAM32A, MAPK6, BUD23, RPS14, FUBP1, PIN1, APRT, PSMD3, ATPAF1, SOX2, GNB1,
CNP, MRPL52, NUCB1, PLP2, EIF4G1, LGALS3, SLC25A1, RPSA, TOMM6, CWH43, ATP5F1B, WIPI2, HMGCL, ZNF185, RPS20, SPARC, PAPSS2, FKBP8, SRRM2, MYH9, PLVAP, COX8A, LSM14A, ECHDC1, CTSV,
SERPINB3, BICDL2, RPL31, RNF181, S100A14, TMED7-TICAM2, IL36RN, VCP, FOS, CYSTM1, RNF11, SDHC, NDUFB11, ABHD11, ESRP2, RPL37AP8, AGPAT2, NDUFA3, SNRPE, PFDN5, ARPC2, PERP, IER3, ECHS1, UQCRC2,
RPLP0P6, TXNRD1, UTP14C, MTHFD1, SHMT1, DNAJA1, APEH, POLR2E, HERPUD1, TSTD1, NDUFB7, NDUFA10, MAN2B1, MT-ND4L, DGCR6, NECTIN2, AIMP1, RPSA2, KRT5, SELENOW, AHCYL2, RNPEPL1, RPL39, LGALS1, EIF4G2,
MRPL37, FGFBP1, DNAJA2, EGLN3, LYPD2, DHRS7, ACAA1, CALML5, SPCS1, PDHA1, S100A16, ARPC5L, PPIB, ZBTB7B, SOD1, TUBB, PRDX5, GJA1, TRAPPC1, JUN, PPIF, CIAO2B, CLUH, NDUFA11, TMEM59,
BRD7, IL1RN, NADK, CTTN, SNRPB, MT-ND1, RPL18A, HNRNPF, TMEM97, DUOX2, FUCA1, SNU13, EIF3M, RPS8, HSD17B2, TMEM79, MRPL2, EIF3G, NEDD8, RPS28, PLIN3, CNN3, PDK3, ASB2, UBA52,
GSTM4, TXNIP, SELENBP1, RPS27, TUBA4A, PSMB6, PA2G4, EPN1, KRT19, COQ9, GNAI3, DAD1, PSMC5, SLC61A1, EIF5AL1, NDUFA9, PDZD9, STRAP, QSOX1, EIF1AY, NT5E, TRAP1, RPS2, ACO1, MT-CO1,
ABHD12, GLRX, MYL12B, SSR4, SLIRP, GNG12, RPS10, CMC2, PPARD, UBL5, IDH3B, LGALS9, HOMER2, COQ2, UFC1, RPS23, GALE, LRPPRC, PLEK2, IST1, SULT2B1, EMP2, ACSL3, RRAGA, DSP,
KLF5, NDUFS3, RHOA, YIPF3, FTL, ATP5F1A, DCTN2, ETFDH, CISD1, PSMD13, HNRNPA1L3, AUP1, POLR2J3, MRPS35, M6PR, EIF5A, NIPSNAP2, SLC9A2, ANXA2, NPM1, DYNLL1, DNAJB1, MCL1, RNPS1, TMSB10,
CLDN4, MRFAP1, LAMTOR4, LAMTOR5, EWSR1, PLPP2, EEF2, PGAM1, HNRNPCL2, TALDO1, AKR7A3, PSMA6, RAB5C, ZNF207, HINT1, P4HB, ARPC1B, KCMF1, RPS26, CKB, NET1, ECM1, GABARAPL2, SEC61B, SDHD,
EIF2S2, RPL34, VIM, ECHDC2, ITGB4, PRKCSH, CSDE1, BTG1, MRPL28, S100A9, NIPAL2, OS9, KDELR2, ACOT2, ARF1, B4GALNT3, RAB1B, SFT2D2, ANP32B, SETSIP, YWHAG, IFITM2, UTP14A, MRFAP1L1, RWDD1,
SSU72, GLO1, GLRX5, RAB1C, GLMP, ARF6, MBD2, CHCHD10, CRYAB, TUBA1A, SUMO2, MT-ND2, POLR2L, CHTOP, TMA7, MRPL12, ZNF561, ATP6V0E1, IDH3G, MANF, EAF1, RPL15, ACADSB, CD74, CDC42,
MAPK13, DPM1, PEX19, CARHSP1, RPL35A, TMED9, ZNF385A, FAU, VPS35, POLD4, MAP2K3, UQCRQ, TPT1P8, GMDS, LYPD5, COX6A1, RHOC, TMEM259, COX17, SOD2, VAMP8, KREMEN1, MCEE, ANXA4, TKT,
ANXA7, KCTD1, FTH1, CRYZ, COPA, GNS, UBAC1, CHMP4BP1, SH3BGRL3, HSP90B1, CCT4, HNRNPCL1, GSN, SBDS, TLE5, CALR, FUS, RNASEK, TMEM14EP, TMEM14DP, GNG5B, VPS25, CHMP5, AQP5, VSIG10L,
RAB8A, CANX, RPF1, OSBPL9, ETFB, CMIP, ALPL, PSMD11, UGT1A1, PGD, GAPDH, MFGE8, PGAM4, TSFM, FBLN1, APH1A, MYL9, RNF10, NDUFA7, AMZ2, MAGOH, MT-ND6, RBX1, DDRGK1, NDUFA8,
ACOT11, RPL3, PRSS53, TPRG1L, NAXE, LAPTM4A, UBE2B, UQCRB, EIF6, SMG5, HNRNPL, HSP90AB1, ATP5F1D, EIF3E, COX6C, CYC1, ATP5PD, TGM3, CCDC80, SNRPD2, DAZAP1, ATP6V1F, DDX39B, IL36G, ISCA1,
RPL10A, RAB7A, SH3D19, COX7A2, TMEM208, TMBIM6, BSG, UGDH, PDLIM2, SQOR, HOXC6, HMGB1, BNIPL, LRP10, NSMCE1, BPNT1, RAN, IGLL5, RPL36, UTP6, KRT6C, TIMM13, RER1, PRKAR1A, MACF1,
GSTA2, IVD, IRF6, DYNLL2, AKR7L, UBE2NL, IDH1, SLC35D2, AP3D1, TUBA1B, PPDPF, SKP1, PPL, WAC, MCRIP2, OARD1, KRT23, CDK9, HSP90AB3P, GSTM5, RPS29, GSTA5, UQCRFS1P1, RAB5B, COX14,
RPL7L1, TRIM28, ABCC3, PSMB3, GPX3, GSR, CNN2, EIF3L, TPM3, MT-ATP6, ANAPC11, NUCKS1, EEF1A1, PFN1, IK, ALAS1, RPL23A, LIX1, UBE2D2, SERPINB13, XBP1, MT-CO3, NMRAL1, GHITM, SLC16A1,
ME1, PSMA4, FMO5, SH3BP1, YWHAH, ARHGDIA, MRPL10, UQCR10, SNX3, AP2S1, COPS4, POLR2I, ST6GALNAC2, PSMA5, ELOB, RPS5, CYCS, RPL23, MTCH1, RPS3, ERO1A, FABP5, MORF4L2, COA3, CREG1,
ACOT1, TOB1, AP2M1

Gene set: PMC6345883-41598 2018 37397 MOESM10 ESM.xlsx-AR D0 VS D14 TRANS-Gene Name AR
Study: PMC6345883
